Organism: Rattus norvegicus
Source: Alliance of Genome Resources disease annotations
Evidence codes: IEP expression pattern

Associated genes (1):
- Runx2 (RUNX family transcription factor 2): marker, IEP PMID:36494653

Further genes annotated to more specific terms (44):
- Ace (angiotensin I converting enzyme)
- Adipoq (adiponectin, C1Q and collagen domain containing)
- Ano6 (anoctamin 6)
- Aspn (asporin)
- B2m (beta-2 microglobulin)
- Crp (C-reactive protein)
- Cyp1a1 (cytochrome P450, family 1, subfamily a, polypeptide 1)
- Fcgr3a (Fc gamma receptor 3A)
- Gdf5 (growth differentiation factor 5)
- H2-m10.6l (histocompatibility 2, M region locus 10.6 like)
- Igfbp3 (insulin-like growth factor binding protein 3)
- Il17a (interleukin 17A)
- Il23r (interleukin 23 receptor)
- Il6 (interleukin 6)
- Irak1 (interleukin-1 receptor-associated kinase 1)
- Jak2 (Janus kinase 2)
- Kdm5a (lysine demethylase 5A)
- Mthfr (methylenetetrahydrofolate reductase)
- Nog (noggin)
- Pgf (placental growth factor)
- Psmb9 (proteasome 20S subunit beta 9)
- Ptger4 (prostaglandin E receptor 4)
- RT1-A1 (RT1 class Ia, locus A1)
- RT1-A2 (RT1 class Ia, locus A2)
- RT1-B (RT1 class II, locus B)
- RT1-Ba (RT1 class II, locus Ba)
- RT1-Bb (RT1 class II, locus Bb)
- RT1-CE1 (RT1 class I, locus1)
- RT1-CE11 (RT1 class I, locus CE11)
- RT1-CE14 (RT1 class I, locus CE14)
- RT1-CE16 (RT1 class I, locus CE16)
- RT1-CE2 (RT1 class I, locus CE2)
- RT1-Db1 (RT1 class II, locus Db1)
- RT1-Db2 (RT1 class II, locus Db2)
- RT1-M10-ps4 (RT1 class I, locus M10, pseudogene 4)
- RT1-M2 (RT1 class Ib, locus M2)
- RT1-S3 (RT1 class Ib, locus S3)
- Tap1 (transporter 1, ATP binding cassette subfamily B member)
- Tap2 (transporter 2, ATP binding cassette subfamily B member)
- Thbd (thrombomodulin)
- Tlr4 (toll-like receptor 4)
- Tlr5 (toll-like receptor 5)
- Tnfrsf1b (TNF receptor superfamily member 1B)
- Vip (vasoactive intestinal peptide)

Disease: ankylosis
An arthropathy where there is a stiffness of a joint, the result of injury or disease. The rigidity may be complete or partial and may be due to inflammation of the tendinous or muscular structures outside the joint or of the tissues of the joint itself.
Identifier: DOID:227
Synonyms: ankyloses
Parent terms: is a arthropathy
Child terms with annotated genes: tarsal-carpal coalition syndrome (1); ankylosing spondylitis (42); Distal Symphalangism (2)
